# IPPK

Organism: Homo sapiens
Source: Enrichr library BioPlex 2017
Set type: proteins that physically interact with the named protein or belong to its complex
Resource: http://bioplex.hms.harvard.edu/

Genes (97):
LPCAT3, GP1BB, MRS2, KDSR, TESC, KTN1, LGALS3, LPAR1, ZDHHC17, SNX13, GPR108, LCLAT1, PCDH19, TMEM87B, YIPF4, SNX14, SLC7A3, TMEM63B, ADGRE5, ATP2B4, SC5D, SLC9A1, CERS6, TMEM87A, REEP6,
ITPR2, ECSIT, TMEM223, ACAD9, ADCY6, MBOAT7, FZD8, MFSD8, LEMD3, ZDHHC9, LNPK, ZDHHC13, STX8, CPLX4, ZDHHC18, ENPP4, GPRC5C, ARV1, TYRO3, RTN2, CD47, EXTL2, CKAP4, TSPAN15, LRRC8A,
MPZL1, CSGALNACT2, RMND1, ADGRL3, COLEC12, CERS4, TMEM161B, ARL10, CXCR4, GPR137, STX4, DAGLB, VAMP3, ARL6IP1, SERINC1, GPR50, ACP2, FAM241A, SMAD5, HACD2, SLC30A5, EXTL3, GPRC5B, NDC1, TTYH3,
PIGW, ATP2B3, TMEM11, CERS5, GOLGA5, SCAP, SELENOT, MT-ND2, FITM2, RETREG3, VEZT, STXBP3, FAM20B, OCIAD1, LMBR1, FAM241B, ATP9A, TMEM186, GOLGB1, NDUFAF1, GPHRA, CERS2
